Organism: Rattus norvegicus
Source: Gene Ontology annotations
Aspect: biological process
Evidence codes: ISO sequence orthology

Genes annotated directly (2):
- Adipoq (adiponectin, C1Q and collagen domain containing): involved in, ISO
- Phf14 (PHD finger protein 14): acts upstream of or within, ISO

GO term: negative regulation of platelet-derived growth factor receptor-alpha signaling pathway
Any process that stops, prevents or reduces the frequency, rate or extent of platelet-derived growth factor receptor-alpha signaling pathway.
Identifier: GO:2000584
Synonyms: negative regulation of alphaPDGF receptor signaling pathway; negative regulation of PDGF receptor-alpha signaling pathway; negative regulation of platelet-derived growth factor receptor-alpha signalling pathway
Parent terms: is a negative regulation of platelet-derived growth factor receptor signaling pathway; is a regulation of platelet-derived growth factor receptor-alpha signaling pathway
Regulates: negatively regulates platelet-derived growth factor receptor-alpha signaling pathway
